Japanese encephalitis virus strain M28: curated Gene Ontology annotations
Source: UniProt-GOA
Evidence codes: ISS sequence or structural similarity

extracellular region (cellular component, GO:0005576)
- P0DOK8 (Structural polyprotein): located in, ISS
- G3FEX6 (Genome polyprotein): located in, ISS

host cell cytoplasm (cellular component, GO:0030430)
- G3FEX6: located in, ISS

host cell endoplasmic reticulum membrane (cellular component, GO:0044167)
- P0DOK8: located in, ISS
- G3FEX6: located in, ISS

host cell nucleus (cellular component, GO:0042025)
- G3FEX6: located in, ISS

host cell surface (cellular component, GO:0044228)
- G3FEX6: located in, ISS

virion membrane (cellular component, GO:0055036)
- P0DOK8: located in, ISS
- G3FEX6: located in, ISS

ATP hydrolysis activity (molecular function, GO:0016887)
- G3FEX6: enables, ISS

ribonucleoside triphosphate phosphatase activity (molecular function, GO:0017111)
- G3FEX6: enables, ISS
